Organism: Homo sapiens
Source: Harmonizome dataset DepMap CRISPR Gene Dependency
Set type: cell line
Association: gene-cell line associations by sensitivity of cell line to gene knockdown
Measurement: relative cell proliferation

Genes (824):
LRRN3 MEOX2 C10orf53 SLC2A12 RAB5B LSMEM1 CDKN2A NDFIP2 FBXO46 SERPING1 MSANTD1 CYTL1 KRTAP22-2 PLA2G7 HPSE2 KCND2 ZNF507 TUSC1 CUBN ORAI2 HTATIP2 POU4F1 FEV NKX2-4 EPM2A
SMC1B ARRDC2 BICRAL C2CD2L NEU3 PRDM14 SHROOM2 HS3ST3B1 PCGF3 CAPN9 CSNK2A2 FSD1 P3H2 CLDN22 PDHA2 SMYD2 CRH ASPNAT SS18 ABCC11 FCER1G FGF17 KNSTRN ATP1B4 TWIST1
GDAP1 CCNI2 PTPN3 FBXO38 EPOR TLL1 SAXO6 NETO1 ERMARD WNT2 CXCL12 ARHGEF33 ACTRT3 TMEM186 AMBP ZDHHC3 TUBB1 NKX2-8 GJB5 NR1I2 THY1 NTSR2 OR13H1 ULK1 CATSPERB
OR52D1 SLC30A6 TSPAN33 HTR3C DLX5 NLRX1 SPATA7 QRFPR TAS2R1 NEURL1 FLNC RARRES1 IGFBP5 SLN PPM1N TBC1D9B MUC6 CACNA2D2 C6orf141 GRHL3 AMH SCN3B MAST4 ST18 PLA2R1
IFRD1 EHD4 NR1H4 SLC12A3 ACP5 H1-8 PRTN3 ZC4H2 TCERG1L MAGEF1 CCDC150 HERC5 UCK1 GATM FBXO31 PCDHGC4 SLC26A6 JPH2 SSUH2 SOWAHB RYR3 TRPV1 CASP6 FHIT ANGPTL4
RDH10 WFDC3 CSGALNACT1 PLPP2 B3GALT2 ARRDC5 TH SLC48A1 AP4E1 PEX14 LIMS2 NIBAN3 NDST3 STARD13 MATN3 HSD17B3 ROR1 FOXD3 ASCL4 SLC45A4 MANEAL TCIM ANGEL2 KLHL26 TTC12
GPR78 PTGES NPBWR1 CYLC2 NPTX1 TAS2R41 CRP CD8A ST7 IFFO1 LRPAP1 C7orf33 OR5B3 SLIT1 MEA1 BRD9 DNAH10 MS4A5 VMO1 SPPL2C ROPN1 AMPD3 PTH2 GRAMD1B ITIH3
GSC LRTM1 PON3 LINGO1 TFAP2E EPS8L1 TSHB RNF157 PRAMEF4 ZNF527 TLX1 CCDC160 STAC3 EID3 REM1 LMO7 LDHAL6B MMP23B POTED MARK1 PTRHD1 HLTF SASH1 CNNM3 NDUFA12
CAPN10 KLHL18 ZNF512B SIX1 SRPX2 KLHL21 HPN ATG16L2 MANBAL SLC18A3 ATP10D C10orf120 NOVA1 NEK11 GLCCI1 TMIGD2 PCDH19 OR4A16 SFT2D1 CTTNBP2 CAV2 MMP2 PACSIN1 CHRDL1 GPR173
MAGI2 TCEANC ZNF449 PPFIBP2 RAI1 CXCL3 TEX26 SGCG DOK4 KIRREL2 RCN1 TBXT ANKRD7 SCTR SIGLEC6 SPACA9 GCHFR SMIM9 SLC30A10 LACTB BARX1 HSPA6 SCX LINGO3 TEAD2
NUFIP2 ZSWIM1 NAIF1 NR0B2 TAS1R3 HS3ST3A1 LAMP5 MAPK4 LEFTY2 PSME3IP1 AKR1C2 IRX3 HLA-E CT47B1 CROCC JAK3 DFFA DYRK3 NCF2 KCNK3 ADGRA2 FAM184B DNAJB2 ETFB TDRKH
AFF3 MEGF11 IFNGR2 CNTLN REG1A POSTN GPR157 RFXAP ABHD8 OSBPL6 SLC5A4 ABRA CCDC91 KCNJ8 ZMYND11 TACSTD2 KCTD17 IRX4 GFOD1 NUDT1 RWDD1 RILPL1 KLF13 ACHE RAD21L1
LIMCH1 BCL6B PRIMPOL RRAD HK1 COL15A1 MAP1B TBX4 MYH13 NUCKS1 TXLNG FREM3 TNFRSF21 ENPP6 BCL9 GPR83 CCDC146 SULF1 ADGRL2 FAM107A DAZL LRFN3 PTGS1 SHISA2 ZNF850
G0S2 TMEM273 PPP1R3A GLI4 C1orf146 LIN7B GAP43 DPY19L3 MGARP PADI1 CREB5 UCK2 P2RX4 CDK5RAP2 CLCN5 PIM3 KATNAL2 HAT1 FAM3D PPP1R35 DEPDC1 GBP4 PIAS1 TMIE RPL3L
CIMIP1 CLGN DLX1 TRPV2 OAS3 GLA CHRNA4 PAX1 RGS17 OR5W2 GLT8D1 XKR7 CCDC69 KCNC4 UBXN7 TMBIM4 BHMT DMAC2 SPAST FUNDC2 YY2 KCNK12 SYNE1 RPUSD2 MPZL3
TSC22D1 PON1 CEMP1 OLIG2 PCDHGB6 MTMR8 FXR2 AHSG SERINC4 ESD SHISA9 MAB21L4 CTNNBIP1 TMEM218 CEP78 HOXB6 TCHP RAVER1 C1orf105 RBP3 DEFB110 SRD5A1 YTHDC2 TRAM2 RAB4A
KRTAP5-5 KLK8 MAPRE2 GRP OR4S2 PPL MRNIP NXPH4 PREP SHISA6 JUND CPXM1 FANK1 TRIM7 REXO4 OTUB2 PCGF2 FOXN3 GCNA FAT4 VSX1 BNIP5 SLC22A23 PI16 TMEM72
GARIN5A TTLL7 PHLDA3 SPMIP2 PTPRU MIDN B4GALNT2 GALNT4 BHLHE22 ZNF587 PCDHGA5 ABI3 ALKBH8 CAPS2 PCDHGA10 LRRTM1 MTMR6 TIGD2 WTIP NCOA3 TFEB PABPN1L KRTAP19-2 OR4D11 OLFM1
ACSM3 ACTG2 MBLAC2 FBXO15 MAP3K3 JMJD7 CERS1 RHOF FLT3 FDCSP TWF2 SLC35A2 AK7 C16orf46 LBX1 C3 BSN TDRD5 PSAT1 LARP1 ZNF331 NRGN ITPR3 CP RANBP17
SLC22A2 OR52A5 ALOXE3 TMEM101 NF1 MKNK2 PRMT6 HSPA13 FNDC3A FXR1 BRMS1L CCDC185 APPL1 KCNE3 KCNJ9 NLRP4 PF4 JPH1 TPST2 CATSPERG PCDHGA3 HPGD TMEM239 ZC3H14 SHISAL2B
YBX2 GABBR1 NETO2 TIGIT OLAH PPP2R5B FAM181A SGSM3 RPGR LANCL3 DLX6 RASD2 DMC1 AAK1 ERICH6B SPATS1 UPF3A OR51E1 PDZD7 ALDH3A2 ZNF750 CHST1 CHAC1 ABITRAM CDRT15
RGS7BP C16orf95 NSMAF BDH1 TMEM158 XIRP2 REG4 PIGL NECAP2 MVB12B FOXC2 FAM78A SNED1 ARHGEF4 FRMD8 FBN3 MPP4 C19orf47 RELT SALL1 FAM219A KAT2A ZFYVE1 FRG1 IRGQ
CDKN2B ANKRD34A FGF6 GATA4 GABRA6 CLCN6 ARMS2 ABHD16A NPB SLC2A13 SLC35A1 IRF9 LRRC55 WDR90 LAMA4 DYNC2H1 SLC13A4 NHSL3 SGCE ARL4D RSRC2 FAM209B TM4SF1 DNASE1 ZMYND15
SLC36A1 LSAMP LRP1B TMEM38A CYP27A1 SLC39A8 SDHAF1 ETFRF1 ZC3HAV1 GPR18 NAP1L4 ELL3 AGBL4 TFAP2B DNMT3A TBC1D28 AMIGO3 SUGCT MGAT1 LAIR1 ENAH ANKRD37 EPCAM BMPR1A FAM89A
NOTO PPP4R3A OR5AS1 PCMTD1 ARL6IP5 KRT80 SLC35E1 PLCD4 MTFP1 UNC5C CALML3 BCL3 KCNA2 TFR2 MYSM1 GPT REPIN1 PTPN21 CGNL1 GAS7 MEGF9 TENM1 SLC24A3 LRRC61 CILK1
CCDC78 TADA2B SCP2D1 RDH5 PLCZ1 MSMB KLF2 ZNF582 THAP3 ZNF75D OR9I1 SETD1B G6PC3 HYAL2 SHC2 VWA2 CTNNAL1 UTF1 ACTRT1 GID4 TRAM1 NES PCDHB3 RNF146 WNK4
CTBS FOXK2 HAL RBM23 RIBC1 XCL2 ABRAXAS1 GJB3 CRACD MESP1 FXYD2 PFDN4 AKTIP PNPLA4 SPOCK3 POU4F2 CEBPD GMPR2 EBF2 MBIP PRDX5 B2M ENOX1 TM9SF4 ABHD13
SAMD15 LCMT2 RAET1L P2RX7 H3C7 SNX1 CATSPER1 JHY LSM14B GABRR1 HEATR6 TCEAL1 ITGB6 PTK6 SLC26A1 PRB2 CEP85L SLC14A2 OR10V1 ZNF579 KRTAP24-1 ZNF266 ANKRD13A FOXO3 NALF1
LMF1 NR1H3 LAMP1 C5orf63 PCDHB15 SELENOW USP6 HSPB1 OR8U1 HACD1 CNTNAP5 AKIRIN1 BBX STMP1 BCO2 SLC25A30 GDPD4 APH1B TMEM278 VCF1 CCDC127 SLC10A5 PLAAT2 ZNF101 MINAR1
RHAG NAA11 CNTRL ZNF488 OVCA2 ASAH2 ZNF511 C1QTNF6 SYCP3 DPH7 TOB2 SAR1B ANKRD65 MOCOS ACTN2 FAM234A PHLDB3 TMEM54 VEGFA CUL9 SNAP47 RILP OOSP2 ADI1 FSTL3
RECQL OR1L1 TMEM11 CDCA2 AKAP11 CD209 TM7SF2 CACNB3 MADCAM1 CCL2 TRPC5 SELENON FOXC1 FIGLA STARD9 ELL2 DYNLL2 PAN3 GPR135 CXCL6 COL5A1 HOXB8 OR5M9 CTSG STPG1
BEX2 FKRP FGF9 ILRUN SMTN FGFBP1 XRCC1 LMAN2L WDFY1 SFXN5 SVOPL NCF1 NFE2L3 RAB22A JAKMIP2 SLX4IP ST8SIA3 LGALS7 LHX4 WDFY2 RYR2 KRT9 UBR3 GABRA5 TMEM163
PRKAR2A METTL2A LEMD3 HBM PLPP3 IL17D MTHFS GMEB1 NMS KRT25 LTBP2 CDKL5 GNGT1 CEPT1 ARHGAP31 PRKAR1A RNF26 SLC36A3 CPNE3 COL9A3 ATCAY OPHN1 ADRB2 ZNF350

Set: YAMATO
Synovial Sarcoma cell line (Cancer Dependency Map)
Link: https://depmap.org/portal/cell_line/ACH-001277
